Spondyloepimetaphyseal Dysplasia, Aggrecan Type
Rattus norvegicus, Rat Genome Database disease ontology annotations

Identifier: DOID:9001088
Synonyms: SEMDAG; SEMD, Aggrecan Type
Parent terms: is a bone development disease; is a Craniofacial Abnormalities
Evidence codes: ISO sequence orthology

Genes annotated directly (1):
- Acan (aggrecan): ISO from CTD; ISO from OMIM; ISO from ClinVar PMID:11942407
